autosomal recessive chronic granulomatous disease 4
Mus musculus, Alliance of Genome Resources disease annotations

A chronic granulomatous disease characterized by autosomal recessive inheritance that has material basis in mutation in the CYBA gene on chromosome 16q24.2.

Identifier: DOID:0070193
Synonyms: autosomal recessive chronic granulomatous disease cytochrome b-negative; autosomal recessive cytochrome b-negative CGD; CGD4; CGD due to deficiency of the alpha subunit of cytochrome b; chronic granulomatous disease due to deficiency of CYBA; chronic granulomatous disease due to deficiency of the alpha subunit of cytochrome B
Parent terms: is a autosomal recessive disease; is a chronic granulomatous disease
Evidence codes: IEA electronic annotation

Associated genes (1):
- Cyba (cytochrome b-245, alpha polypeptide): implicated via orthology, IEA based on CYBA (Hsa)
